miR-371-5p (seed CUCAAAC)
Homo sapiens, TargetScanHuman 8.0

Members: hsa-miR-371a-5p ACUCAAACUGUGGGGGCACU

Method: default predictions from seed matches in 3' UTRs; a lower score predicts stronger repression

Cumulative weighted context++ score -0.4 or lower (5):
- BECN1 (beclin 1)
- BTG3 (BTG anti-proliferation factor 3)
- NETO1 (neuropilin and tolloid like 1)
- SVBP (small vasohibin binding protein)
- TSPAN31 (tetraspanin 31)

Score from -0.4 to -0.2 (34):
- AC007390.5
- ASCC1 (activating signal cointegrator 1 complex subunit 1)
- CCNY (cyclin Y)
- CERK (ceramide kinase)
- CITED2 (Cbp/p300 interacting transactivator with ED-rich tail 2)
- CNPY3 (canopy FGF signaling regulator 3)
- CRYAA (crystallin alpha A)
- DCAF12 (DDB1 and CUL4 associated factor 12)
- ELP1 (elongator acetyltransferase complex subunit 1)
- ENOPH1 (enolase-phosphatase 1)
- EPM2AIP1 (EPM2A interacting protein 1)
- GLRX2 (glutaredoxin 2)
- GTF2H3 (general transcription factor IIH subunit 3)
- HSPA2 (heat shock protein family A (Hsp70) member 2)
- KYAT3 (kynurenine aminotransferase 3)
- LDAH (lipid droplet associated hydrolase)
- MACROD2 (mono-ADP ribosylhydrolase 2)
- NDE1 (nudE neurodevelopment protein 1)
- NEUROD1 (neuronal differentiation 1)
- PCDH8 (protocadherin 8)
- PCLAF (PCNA clamp associated factor)
- PSMC6 (proteasome 26S subunit, ATPase 6)
- RCAN2 (regulator of calcineurin 2)
- RNF141 (ring finger protein 141)
- SLC25A33 (solute carrier family 25 member 33)
- SMIM21 (small integral membrane protein 21)
- SOX2 (SRY-box transcription factor 2)
- SRSF3 (serine and arginine rich splicing factor 3)
- TEAD1 (TEA domain transcription factor 1)
- TMEM185B (transmembrane protein 185B)
- VPS35 (VPS35 retromer complex component)
- WBP11 (WW domain binding protein 11)
- ZBTB37 (zinc finger and BTB domain containing 37)
- ZNRF1 (zinc and ring finger 1)

Score weaker than -0.2, or not scored (370):
SAE1, ERP29, LDB1, SLC23A2, KIAA0232, FAR2, SPRYD7, POPDC1, FBXL3, GPR180, ATG14, TBCEL, SDC2, CADM2, DNAJB1, ROCK1, ZFHX3, ABHD18, ZBTB7A, TPR, XXYLT1, SNIP1, CDC6, FURIN, DNAH9,
TSHR, KDM6A, DIAPH2, PAK3, STAT3, SCN2A, RASAL2, ITGB8, PRPF38B, SLC4A1AP, ARAP2, GLUD2, SYNCRIP, SPTBN1, CELF1, TRIM13, BAHD1, KREMEN1, PKMYT1, PRP4K, SH3BGRL2, ZKSCAN8, ZNF652, KMT2D, CCDC171,
MTERF1, YIPF6, RAB11A, RELCH, KDM3A, VPS37A, FOXK1, C2orf69, SOCS5, SURF4, RPRD2, ZNF644, ZBTB24, FTO, RBM11, PURB, RYK, UTP6, DGKG, NAA50, NAV1, MMP16, TRERF1, NABP1, AGO1,
METAP1, ENDOD1, TENT5C, ZNF366, FAM149B1, PAIP2B, R3HDM2, STK40, EVI2A, LPP, MAPK1IP1L, HACD3, PAH, UBFD1, COL9A1, SIKE1, MSRB3, MED9, TENM4, C3orf80, LRRC20, SYT11, CDC42SE1, MTA2, NOVA2,
DAB1, LPAR3, PSMA4, CALHM5, PLEKHG1, MRPS30, C1orf52, QTMAN, ZKSCAN1, RNF150, TMEM33, CDC40, NRF1, MORN4, BCORL1, RIMKLB, SLC7A1, SH3BP5L, TRIP4, FAM107B, SRSF12, CCDC117, UBTD2, LAMTOR3, KAT7,
GPR75, CCNL1, TKT, EEF2K, ARPIN, FRRS1L, RAP2B, REXO1, GSE1, PDE10A, RNF11, SH3D19, MYCBP2, ZNF281, MARCKS, KMT5B, SFR1, HMGN2, XIAP, PKDCC, ZBTB41, EPN1, POC1B-GALNT4, STXBP4, SENP6,
TIFAB, UVRAG, RABEP1, SRSF7, NDFIP1, CUL3, GOSR1, TRNP1, PBX1, HACE1, ASB6, SMAD7, PANK3, CDC42EP3, ETV5, DDI2, COL1A1, DLGAP3, SYNJ2BP, COL8A1, BUB3, LARS2, SWAP70, ARID5B, GMFB,
PKNOX2, CDC25A, APTX, THRA, HELZ, TSPYL1, CNOT7, RP11-122A3.2, SLC16A7, SRRM1, SIAH2, NUAK1, DNAL1, CSRNP3, SLF2, SUFU, ATP2B2, NUDT5, PIP4K2B, GPRIN3, YAF2, HNRNPLL, HTRA1, PSTPIP2, ZFP36L2,
NEGR1, DLEU1, ELK4, ZBTB14, PTRH2, IKZF3, VMP1, ICE2, COLEC10, CREBZF, ZNF641, BLOC1S5, KIF3B, OTUD7B, BCLAF1, ZC3H12D, ZBTB34, COX15, ASB4, ZC3H6, PTBP2, RNF115, CYLD, CNOT6, MED29,
OTP, OCLN, GPD2, SMC6, PTEN, MALT1, CFL2, ATG13, ACVR1B, CALU, SLC60A1, GCA, SCRG1, TRMT2A, CNOT2, ELOVL7, GTPBP8, MIOS, HOXC8, SCN1A, THOC3, CTDSPL2, NEXMIF, KHDC4, RER1,
EPS15, FGFRL1, LEF1, MME, CYP4F11, TIMD4, SET, CHST11, PHLPP2, POU6F2, CAND1, KCNJ6, TMEM106B, GLG1, CPLANE1, KRIT1, PCDH17, SEC23A, TPT1, SSBP2, CDK12, CHD7, PRRC2B, SRCAP, PPP4R3A,
KDM5A, FARSB, GPX3, DYRK3, TMED4, PKP4, CSNK1A1, PDE12, SRSF9, SSX2IP, CCDC144A, CAMK2G, RRAGD, CTNNA3, HNRNPA3, CASZ1, RBM7, ACSL3, MYCN, BPNT2, PPTC7, TSLIG2, ABHD15, BTF3L4, ABHD2,
CRIP2, RPS6KA2, MSL2, MAP3K1, YIPF4, EEF1A1, ZNF516, CLSTN2, SLC41A1, NAA40, HRH4, FBXL20, STRIP2, SRPK2, SCAMP1, AQR, KPNA4, CALCRL, TSPYL4, AMIGO1, FLI1, CLSPN, KRR1, TRAPPC10, DCP2,
YPEL2, CELF2, CPEB4, SLC16A10, WDR37, DLG4, CDC73, ANKRD45, RAB33B, UBE2J1, SUGT1, CACNG4, RTN3, PAPSS2, ANKS1B, PDAP1, MN1, ELOVL6, SOX4, BFAR, NPFFR1, QPCT, SLC16A13, LMTK1, RSBN1L,
RLIM, LIN52, COA3, PLXND1, SKP1, SORCS1, PIMREG, HDAC1, SCRN1, TGFB2, FRK, UBE2V2, SHH, GOLGA7, UBE2G1, ETV1, SHROOM3, SLC36A1, NECAB1, ATP1A2
